Organism: Homo sapiens
Source: CellMarker 2.0
Tissue: Adrenal gland
Condition: Neuroblastoma

Marker genes (3):
- CHRNA3 (cholinergic receptor nicotinic alpha 3 subunit): experiment (PMID 34493726)
- CHRNB4 (cholinergic receptor nicotinic beta 4 subunit): experiment (PMID 34493726)
- NPY (neuropeptide Y): experiment (PMID 34493726)

Cell type: Chromaffin cell, Adrenal gland, Neuroblastoma
Cell Ontology: CL:0000166
Papers: Single-nuclei transcriptomes from human adrenal gland reveal distinct cellular identities of low and high-risk neuroblastoma tumors. Nature communications 2021 (PMID 34493726)
